HEY1 (hes related family bHLH transcription factor with YRPW motif 1) (part 1 of 4)
Homo sapiens, TFLink, small- and large-scale evidence

Targets (12670):
A1BG, A1CF, A2M, AAAS, AACS, AADAT, AAGAB, AAK1, AAMDC, AAMP, AANAT, AAR2, AARS1, AARS2, AARSD1, AASDH, AASDHPPT, AASS, AATF, ABAT, ABCA1, ABCA2, ABCA3, ABCA4, ABCA5,
ABCA7, ABCA8, ABCA9, ABCB10, ABCB4, ABCB6, ABCB7, ABCB8, ABCB9, ABCC1, ABCC10, ABCC11, ABCC12, ABCC2, ABCC3, ABCC4, ABCC5, ABCC6, ABCD1, ABCD3, ABCD4, ABCE1, ABCF1, ABCF2, ABCF3,
ABCG2, ABCG5, ABHD1, ABHD10, ABHD11, ABHD12, ABHD13, ABHD14A, ABHD14A-ACY1, ABHD14B, ABHD15, ABHD16A, ABHD17A, ABHD17B, ABHD17C, ABHD18, ABHD2, ABHD3, ABHD4, ABHD5, ABHD6, ABHD8, ABI1, ABI2, ABITRAM,
ABL1, ABL2, ABLIM1, ABLIM2, ABR, ABRAXAS1, ABRAXAS2, ABT1, ABTB1, ABTB2, ABTB3, ACAA1, ACAA2, ACACA, ACACB, ACAD10, ACAD11, ACAD8, ACAD9, ACADM, ACADS, ACADSB, ACADVL, ACAP1, ACAP2,
ACAP3, ACAT1, ACAT2, ACBD3, ACBD4, ACBD5, ACBD6, ACBD7, ACCS, ACD, ACER2, ACER3, ACHE, ACIN1, ACKR2, ACLY, ACO1, ACO2, ACOT1, ACOT11, ACOT13, ACOT2, ACOT6, ACOT7, ACOT8,
ACOT9, ACOX1, ACOX2, ACOX3, ACP1, ACP2, ACP5, ACP6, ACRBP, ACSBG1, ACSF2, ACSF3, ACSL1, ACSL3, ACSL4, ACSL5, ACSL6, ACSM1, ACSM2A, ACSM2B, ACSM3, ACSM5, ACSS1, ACSS2, ACSS3,
ACTA2, ACTB, ACTG1, ACTL6A, ACTMAP, ACTN1, ACTN2, ACTN3, ACTN4, ACTR10, ACTR1A, ACTR1B, ACTR2, ACTR3, ACTR3B, ACTR3C, ACTR5, ACTR6, ACTR8, ACVR1, ACVR1B, ACVR1C, ACVR2A, ACVR2B, ACY1,
ACY3, ACYP1, ACYP2, ADA, ADAM10, ADAM11, ADAM15, ADAM17, ADAM22, ADAM29, ADAM8, ADAM9, ADAMTS13, ADAMTS14, ADAMTS3, ADAMTS4, ADAMTS6, ADAMTS7, ADAMTSL4, ADAMTSL5, ADAP1, ADAP2, ADAR, ADARB1, ADAT1,
ADAT2, ADAT3, ADCK1, ADCK2, ADCK5, ADCY3, ADCY6, ADCY7, ADCY9, ADD1, ADD2, ADD3, ADGRA3, ADGRB3, ADGRD1, ADGRE1, ADGRE2, ADGRE3, ADGRE5, ADGRF3, ADGRG1, ADGRG3, ADGRG6, ADGRG7, ADGRL1,
ADGRL2, ADGRV1, ADH4, ADH5, ADH6, ADHFE1, ADI1, ADIPOR1, ADIPOR2, ADISSP, ADK, ADM, ADM2, ADNP, ADNP2, ADO, ADORA2A, ADORA2B, ADPGK, ADPRHL1, ADPRM, ADPRS, ADRA1D, ADRA2C, ADRM1,
ADSL, ADSS1, ADSS2, ADTRP, AEBP2, AEN, AFAP1, AFDN, AFF1, AFF4, AFG1L, AFG2A, AFG2B, AFG3L2, AFMID, AFP, AFTPH, AGA, AGAP1, AGAP3, AGBL2, AGBL3, AGBL5, AGER, AGFG1,
AGFG2, AGGF1, AGK, AGL, AGMAT, AGMO, AGO1, AGO2, AGO3, AGO4, AGPAT1, AGPAT2, AGPAT3, AGPAT4, AGPAT5, AGPS, AGRN, AGT, AGTPBP1, AGTR1, AGTRAP, AGXT, AHCTF1, AHCY, AHCYL1,
AHCYL2, AHDC1, AHI1, AHNAK, AHNAK2, AHR, AHSA1, AHSA2P, AHSG, AIDA, AIF1, AIF1L, AIFM1, AIG1, AIM2, AIMP1, AIMP2, AIP, AIRIM, AJUBA, AK1, AK2, AK3, AK4, AK6,
AK7, AK9, AKAP1, AKAP10, AKAP11, AKAP12, AKAP13, AKAP17A, AKAP19, AKAP3, AKAP5, AKAP7, AKAP8, AKAP8L, AKAP9, AKIP1, AKIRIN1, AKIRIN2, AKNA, AKR1A1, AKR1B1, AKR1B10, AKR1C1, AKR1C2, AKR1C3,
AKR1D1, AKR1E2, AKR7A2, AKT1, AKT1S1, AKT2, AKT3, AKTIP, ALAD, ALAS1, ALB, ALCAM, ALDH16A1, ALDH18A1, ALDH1A1, ALDH1A2, ALDH1B1, ALDH1L1, ALDH1L2, ALDH2, ALDH3A2, ALDH3B1, ALDH4A1, ALDH5A1, ALDH6A1,
ALDH7A1, ALDH8A1, ALDH9A1, ALDOA, ALDOC, ALG1, ALG10, ALG10B, ALG11, ALG12, ALG13, ALG14, ALG2, ALG3, ALG5, ALG6, ALG8, ALG9, ALKBH1, ALKBH2, ALKBH3, ALKBH4, ALKBH5, ALKBH6, ALKBH7,
ALKBH8, ALLC, ALMS1, ALOX12B, ALOX5, ALPK1, ALPK2, ALS2, ALS2CL, ALX4, ALYREF, AMACR, AMBP, AMBRA1, AMD1, AMDHD1, AMDHD2, AMER1, AMFR, AMH, AMHR2, AMIGO1, AMIGO2, AMMECR1, AMMECR1L,
AMN, AMN1, AMOTL1, AMOTL2, AMPD2, AMPD3, AMT, AMZ2, ANAPC1, ANAPC10, ANAPC11, ANAPC13, ANAPC15, ANAPC16, ANAPC2, ANAPC4, ANAPC5, ANAPC7, ANG, ANGEL1, ANGEL2, ANGPTL1, ANGPTL2, ANGPTL4, ANGPTL6,
ANGPTL8, ANK1, ANK2, ANK3, ANKAR, ANKDD1B, ANKEF1, ANKFY1, ANKH, ANKHD1, ANKHD1-EIF4EBP3, ANKIB1, ANKLE1, ANKLE2, ANKMY1, ANKMY2, ANKRA2, ANKRD1, ANKRD10, ANKRD11, ANKRD12, ANKRD13A, ANKRD13B, ANKRD13C, ANKRD13C-DT,
ANKRD13D, ANKRD16, ANKRD17, ANKRD18A, ANKRD18B, ANKRD23, ANKRD24, ANKRD26, ANKRD27, ANKRD28, ANKRD31, ANKRD33B, ANKRD34A, ANKRD36, ANKRD36B, ANKRD36C, ANKRD37, ANKRD39, ANKRD40, ANKRD42, ANKRD46, ANKRD49, ANKRD50, ANKRD52, ANKRD53,
ANKRD54, ANKRD55, ANKRD63, ANKRD65, ANKRD9, ANKS1A, ANKS3, ANKS4B, ANKS6, ANKZF1, ANLN, ANO10, ANO6, ANO7, ANO8, ANO9, ANP32A, ANP32B, ANP32E, ANPEP, ANTKMT, ANTXR1, ANTXR2, ANXA1, ANXA11,
ANXA2, ANXA2R, ANXA4, ANXA5, ANXA6, ANXA7, ANXA9, AOC3, AOPEP, AOX1, AP1AR, AP1B1, AP1G1, AP1G2, AP1M1, AP1M2, AP1S1, AP1S2, AP1S3, AP2A1, AP2A2, AP2B1, AP2M1, AP2S1, AP3B1,
AP3B2, AP3D1, AP3M1, AP3M2, AP3S1, AP3S2, AP4B1, AP4E1, AP4M1, AP4S1, AP5B1, AP5M1, AP5S1, AP5Z1, APAF1, APBA2, APBA3, APBB1, APBB2, APBB3, APC, APCDD1, APEH, APEX1, APEX2,
APH1A, APH1B, API5, APIP, APLF, APLN, APLNR, APLP1, APLP2, APMAP, APOA1, APOA2, APOA4, APOA5, APOB, APOBEC3B, APOBEC3C, APOBEC3D, APOBEC3F, APOBEC3G, APOBR, APOC1, APOC2, APOC3, APOC4,
APOE, APOF, APOH, APOL1, APOL2, APOL3, APOL4, APOLD1, APOM, APOO, APOOL, APP, APPBP2, APPL1, APPL2, APRT, APTX, AQP10, AQP11, AQP3, AQP6, AQP7, AQR, ARAF, ARAP1,
ARAP2, ARAP3, ARB2A, ARC, ARCN1, AREG, AREL1, ARF1, ARF3, ARF4, ARF5, ARF6, ARFGAP1, ARFGAP2, ARFGAP3, ARFGEF1, ARFGEF2, ARFGEF3, ARFIP1, ARFIP2, ARFRP1, ARG1, ARG2, ARGLU1, ARHGAP1,
ARHGAP11A, ARHGAP11B, ARHGAP12, ARHGAP15, ARHGAP17, ARHGAP18, ARHGAP19, ARHGAP21, ARHGAP22, ARHGAP24, ARHGAP25, ARHGAP26, ARHGAP27, ARHGAP28, ARHGAP29, ARHGAP31, ARHGAP32, ARHGAP33, ARHGAP4, ARHGAP40, ARHGAP42, ARHGAP44, ARHGAP45, ARHGAP5, ARHGAP9,
ARHGDIA, ARHGDIB, ARHGDIG, ARHGEF1, ARHGEF10, ARHGEF10L, ARHGEF11, ARHGEF12, ARHGEF16, ARHGEF17, ARHGEF18, ARHGEF19, ARHGEF2, ARHGEF25, ARHGEF26, ARHGEF28, ARHGEF3, ARHGEF37, ARHGEF39, ARHGEF40, ARHGEF6, ARHGEF7, ARHGEF9, ARID1A, ARID1B,
ARID2, ARID3A, ARID3B, ARID4A, ARID4B, ARID5A, ARID5B, ARIH1, ARIH2, ARIH2OS, ARK2N, ARL1, ARL11, ARL13B, ARL14EP, ARL15, ARL16, ARL17A, ARL2, ARL2-SNX15, ARL2BP, ARL3, ARL4A, ARL4D, ARL5A,
ARL5B, ARL6, ARL6IP1, ARL6IP4, ARL6IP5, ARL6IP6, ARL8A, ARL8B, ARLN, ARMC1, ARMC10, ARMC2, ARMC3, ARMC5, ARMC6, ARMC7, ARMC8, ARMC9, ARMCX2, ARMCX3, ARMCX5, ARMCX6, ARMH1, ARMH3, ARMH4,
ARNT, ARPC1A, ARPC1B, ARPC2, ARPC3, ARPC4, ARPC4-TTLL3, ARPC5, ARPC5L, ARPIN, ARPIN-AP3S2, ARPP19, ARRB1, ARRB2, ARRDC1, ARRDC2, ARRDC3, ARRDC4, ARSA, ARSB, ARSD, ARSK, ARSL, ART4, ART5,
ARV1, ARVCF, ASAH1, ASAH2B, ASAP1, ASAP2, ASAP3, ASB1, ASB13, ASB16, ASB2, ASB3, ASB6, ASB7, ASB8, ASB9, ASCC1, ASCC2, ASCC3, ASDURF, ASF1A, ASF1B, ASGR1, ASGR2, ASH1L,
ASH2L, ASIC4, ASL, ASMTL, ASNS, ASNSD1, ASPDH, ASPH, ASPHD1, ASPHD2, ASPM, ASPNAT, ASPSCR1, ASRGL1, ASS1, ASTE1, ASTN1, ASTN2, ASXL1, ASXL2, ATAD1, ATAD2, ATAD2B, ATAD3A, ATAD3B,
ATAD3C, ATAD5, ATAT1, ATE1, ATF1, ATF2, ATF3, ATF4, ATF5, ATF6, ATF6B, ATF7, ATF7-NPFF, ATF7IP, ATF7IP2, ATG10, ATG101, ATG12, ATG13, ATG14, ATG16L1, ATG16L2, ATG2A, ATG2B, ATG3,
ATG4A, ATG4B, ATG4C, ATG4D, ATG5, ATG7, ATG9A, ATIC, ATL1, ATL2, ATL3, ATM, ATMIN, ATN1, ATOSA, ATOSB, ATOX1, ATP10D, ATP11A, ATP11B, ATP11C, ATP13A1, ATP13A2, ATP13A3, ATP13A4,
ATP1A1, ATP1B1, ATP1B2, ATP1B3, ATP23, ATP2A1, ATP2A2, ATP2A3, ATP2B1, ATP2B4, ATP2C1, ATP5F1A, ATP5F1B, ATP5F1C, ATP5F1D, ATP5F1E, ATP5IF1, ATP5MC1, ATP5MC2, ATP5MC3, ATP5ME, ATP5MF, ATP5MF-PTCD1, ATP5MG, ATP5MJ,
ATP5MK, ATP5PB, ATP5PD, ATP5PF, ATP5PO, ATP6AP1, ATP6AP1L, ATP6AP2, ATP6V0A1, ATP6V0A2, ATP6V0B, ATP6V0C, ATP6V0D1, ATP6V0E1, ATP6V0E2, ATP6V1A, ATP6V1B2, ATP6V1C1, ATP6V1D, ATP6V1E1, ATP6V1E2, ATP6V1F, ATP6V1G1, ATP6V1G2, ATP6V1G2-DDX39B,
ATP6V1H, ATP7A, ATP7B, ATP8A1, ATP8B1, ATP8B2, ATP8B3, ATP9A, ATP9B, ATPAF1, ATPAF2, ATPSCKMT, ATR, ATRAID, ATRIP, ATRN, ATRX, ATXN1, ATXN10, ATXN1L, ATXN2, ATXN2L, ATXN3, ATXN7, ATXN7L1,
ATXN7L2, ATXN7L3, ATXN7L3B, AUH, AUNIP, AUP1, AURKA, AURKAIP1, AURKB, AURKC, AUTS2, AVIL, AVL9, AVPI1, AVPR1B, AXDND1, AXIN1, AXIN2, AXL, AZGP1, AZI2, AZIN1, AZIN2, B2M, B3GALNT1,
B3GALNT2, B3GALT4, B3GALT6, B3GAT3, B3GLCT, B3GNT2, B3GNT3, B3GNT4, B3GNT5, B3GNT8, B3GNT9, B4GALNT1, B4GALNT3, B4GALNT4, B4GALT1, B4GALT2, B4GALT3, B4GALT4, B4GALT5, B4GALT6, B4GALT7, B4GAT1, B9D1, B9D2, BAAT,
BABAM1, BABAM2, BACE1, BACH1, BACH2, BAD, BAG1, BAG2, BAG3, BAG4, BAG5, BAG6, BAHCC1, BAHD1, BAIAP2, BAIAP2L1, BAIAP2L2, BAIAP3, BAK1, BAMBI, BANF1, BANP, BAP1, BAP18, BARD1,
BATF2, BATF3, BAX, BAZ1A, BAZ1B, BAZ2A, BAZ2B, BBC3, BBIP1, BBLN, BBOF1, BBS1, BBS10, BBS12, BBS2, BBS4, BBS5, BBS7, BBS9, BBX, BCAM, BCAP29, BCAP31, BCAR1, BCAR3,
BCAS1, BCAS2, BCAS3, BCAS4, BCAT1, BCAT2, BCCIP, BCDIN3D, BCKDHA, BCKDHB, BCKDK, BCL10, BCL2, BCL2L1, BCL2L11, BCL2L12, BCL2L13, BCL2L2, BCL3, BCL6, BCL6B, BCL7A, BCL7B, BCL7C, BCL9,
BCL9L, BCLAF1, BCOR, BCORL1, BCR, BCS1L, BDH1, BDH2, BDP1, BECN1, BEGAIN, BEND3, BEND6, BEND7, BEST1, BEST3, BET1, BET1L, BEX1, BEX2, BEX3, BEX4, BEX5, BFAR, BFSP1,
BHLHA15, BHLHE40, BHMT, BHMT2, BICC1, BICD1, BICD2, BICDL1, BICRA, BICRAL, BID, BIN1, BIN3, BIRC2, BIRC3, BIRC5, BIRC6, BIRC7, BIVM, BKGD, BLCAP, BLM, BLMH, BLOC1S1, BLOC1S2,
BLOC1S3, BLOC1S4, BLOC1S5, BLOC1S5-TXNDC5, BLOC1S6, BLTP1, BLTP2, BLTP3A, BLTP3B, BLVRA, BLVRB, BLZF1, BMAL1, BMAL2, BMERB1, BMF, BMI1, BMP1, BMP2, BMP2K, BMP4, BMP8A, BMP8B, BMPR1A, BMPR2,
BMS1, BNIP1, BNIP2, BNIP3, BNIP3L, BOD1, BOD1L1, BOK, BOLA1, BOLA2, BOLA3, BOP1, BORA, BORCS5, BORCS7, BORCS7-ASMT, BORCS8, BPGM, BPHL, BPIFB2, BPNT1, BPNT2, BPTF, BRAF, BRAP,
BRAT1, BRCA1, BRCA2, BRCC3, BRD1, BRD10, BRD2, BRD3, BRD3OS, BRD4, BRD7, BRD8, BRD9, BRF1, BRF2, BRI3, BRI3BP, BRICD5, BRIP1, BRIX1, BRK1, BRME1, BRMS1, BRMS1L, BROX,
BRPF1, BRPF3, BRSK1, BRWD1, BRWD3, BSCL2, BSDC1, BSG, BSN, BST2, BTAF1, BTBD1, BTBD10, BTBD16, BTBD19, BTBD2, BTBD3, BTBD7, BTBD8, BTBD9, BTD, BTF3, BTF3L4, BTG1, BTG2,
BTG3, BTK, BTN2A1, BTN2A2, BTN3A1, BTN3A2, BTN3A3, BTNL9, BTRC, BUB1, BUB1B, BUB3, BUD13, BUD23, BUD31, BYSL, BZW1, BZW2, C10orf143, C10orf55, C11orf21, C11orf24, C11orf52, C11orf65, C11orf68,
C11orf71, C11orf91, C11orf96, C11orf98, C12orf43, C12orf56, C12orf57, C12orf60, C12orf76, C14orf119, C14orf39, C14orf93, C15orf40, C15orf61, C16orf46, C16orf86, C16orf95, C17orf100, C17orf107, C17orf113, C17orf58, C17orf67, C17orf75, C18orf21, C18orf32,
C18orf54, C19orf12, C19orf25, C19orf33, C19orf38, C19orf44, C19orf47, C19orf48P, C19orf53, C19orf67, C19orf73, C19orf81, C19orf84, C1D, C1GALT1, C1GALT1C1, C1GALT1C1L, C1orf116, C1orf122, C1orf159, C1orf167, C1orf174, C1orf198, C1orf210, C1orf216,
C1orf232, C1orf35, C1orf50, C1orf52, C1orf53, C1orf56, C1orf74, C1QBP, C1QL1, C1QL4, C1QTNF6, C1RL, C1S, C2, C20orf204, C20orf96, C21orf58, C21orf91, C22orf23, C22orf39, C22orf46P, C2CD2, C2CD2L, C2CD3, C2CD4A,
C2CD5, C2orf15, C2orf42, C2orf68, C2orf69, C2orf72, C2orf76, C2orf78, C2orf81, C2orf92, C3, C3AR1, C3orf18, C3orf38, C3orf52, C3orf80, C3orf86P, C4BPB, C4orf33, C4orf36, C4orf46, C5, C5AR1, C5AR2, C5orf15,
C5orf22, C5orf24, C5orf34, C5orf47, C5orf58, C5orf63, C6orf120, C6orf136, C6orf47, C6orf52, C6orf62, C6orf89, C7orf25, C8A, C8B, C8G, C8orf33, C8orf44, C8orf58, C8orf76, C8orf82, C8orf88, C9, C9orf40, C9orf43,
C9orf72, C9orf78, C9orf85, CA1, CA11, CA13, CA14, CA5A, CA5B, CA8, CA9, CAAP1, CAB39, CAB39L, CABIN1, CABLES1, CABLES2, CABYR, CACFD1, CACNA1A, CACNA1H, CACNA2D2, CACNA2D4, CACNB1, CACNB3,
CACNB4, CACTIN, CACUL1, CACYBP, CAD, CADM1, CADM4, CADPS2, CAGE1, CALB1, CALB2, CALCOCO1, CALCOCO2, CALD1, CALM1, CALM2, CALM3, CALML4, CALN1, CALR, CALR3, CALU, CAMK1, CAMK2D, CAMK2G,
CAMK2N1, CAMKK1, CAMKK2, CAMKMT, CAMLG, CAMSAP1, CAMSAP2, CAMSAP3, CAMTA1, CAMTA2, CAND1, CAND2, CANT1, CANX, CAP1, CAP2, CAPG, CAPN1, CAPN10, CAPN12, CAPN14, CAPN15, CAPN2, CAPN3, CAPN5,
CAPN7, CAPNS1, CAPRIN1, CAPRIN2, CAPS2, CAPZA1, CAPZA2, CAPZB, CARD10, CARD19, CARD6, CARD8, CARD9, CARF, CARHSP1, CARINH, CARM1, CARMIL1, CARMIL3, CARNMT1, CARS1, CARS2, CASC3, CASD1, CASKIN1,
CASKIN2, CASP10, CASP2, CASP3, CASP4, CASP6, CASP7, CASP8, CASP9, CASS4, CAST, CASTOR1, CASTOR3P, CAT, CATIP, CATSPERD, CATSPERG, CATSPERH, CAV1, CAV2, CAVIN1, CAVIN2, CBARP, CBFA2T2, CBFA2T3,
CBFB, CBL, CBLB, CBLC, CBLL1, CBLN1, CBLN3, CBR1, CBR4, CBX1, CBX2, CBX3, CBX4, CBX5, CBX6, CBX7, CBX8, CBY1, CBY3, CC2D1A, CC2D1B, CC2D2A, CC2D2B, CCAR1, CCAR2,
CCDC102A, CCDC102B, CCDC106, CCDC107, CCDC110, CCDC112, CCDC116, CCDC117, CCDC12, CCDC120, CCDC121, CCDC122, CCDC124, CCDC125, CCDC126, CCDC127, CCDC13, CCDC134, CCDC136, CCDC137, CCDC138, CCDC14, CCDC142, CCDC144NL, CCDC146,
CCDC148, CCDC15, CCDC150, CCDC152, CCDC154, CCDC157, CCDC159, CCDC163, CCDC167, CCDC169, CCDC170, CCDC171, CCDC174, CCDC178, CCDC18, CCDC180, CCDC183, CCDC186, CCDC191, CCDC192, CCDC22, CCDC24, CCDC25, CCDC28A, CCDC28A-AS1,
CCDC28B, CCDC3, CCDC32, CCDC33, CCDC34, CCDC38, CCDC39, CCDC40, CCDC42, CCDC43, CCDC47, CCDC51, CCDC57, CCDC59, CCDC6, CCDC61, CCDC66, CCDC68, CCDC69, CCDC7, CCDC71, CCDC71L, CCDC74A, CCDC74B, CCDC77,
CCDC78, CCDC8, CCDC80, CCDC82, CCDC83, CCDC85C, CCDC86, CCDC87, CCDC88A, CCDC88B, CCDC88C, CCDC9, CCDC90B, CCDC91, CCDC92, CCDC93, CCDC97, CCDC9B, CCHCR1, CCL15, CCL15-CCL14, CCL16, CCL20, CCM2, CCM2L,
CCN1, CCN2, CCNA2, CCNB1, CCNB1IP1, CCNB2, CCNC, CCND1, CCND2, CCND3, CCNDBP1, CCNE1, CCNE2, CCNF, CCNG1, CCNG2, CCNH, CCNI, CCNJ, CCNJL, CCNK, CCNL1, CCNL2, CCNO, CCNP,
CCNQ, CCNT1, CCNT2, CCNY, CCNYL1, CCP110, CCPG1, CCR10, CCR7, CCRL2, CCS, CCSAP, CCSER2, CCT2, CCT3, CCT4, CCT5, CCT6A, CCT6B, CCT7, CCT8, CCZ1, CCZ1B, CD109, CD151,
CD163L1, CD164, CD164L2, CD19, CD22, CD24, CD248, CD274, CD276, CD2AP, CD2BP2, CD302, CD320, CD33, CD36, CD37, CD3D, CD40, CD46, CD47, CD53, CD55, CD58, CD59, CD63,
CD68, CD69, CD7, CD70, CD72, CD74, CD80, CD81, CD82, CD83, CD84, CD8A, CD99, CD99L2, CDA, CDADC1, CDAN1, CDC123, CDC14A, CDC14B, CDC16, CDC20, CDC20B, CDC23, CDC25A,
CDC25B, CDC25C, CDC26, CDC27, CDC34, CDC37, CDC37L1, CDC40, CDC42, CDC42BPA, CDC42BPB, CDC42BPG, CDC42EP1, CDC42EP2, CDC42EP3, CDC42EP4, CDC42SE1, CDC42SE2, CDC45, CDC50A, CDC5L, CDC6, CDC7, CDC73, CDCA2,
CDCA3, CDCA4, CDCA5, CDCA7, CDCA7L, CDCA8, CDCP2, CDH1, CDH15, CDH2, CDH24, CDHR2, CDHR3, CDHR5, CDIN1, CDIP1, CDIPT, CDK1, CDK10, CDK11B, CDK12, CDK13, CDK14, CDK16, CDK17,
CDK18, CDK19, CDK2, CDK20, CDK2AP1, CDK2AP2, CDK4, CDK5, CDK5R1, CDK5RAP1, CDK5RAP2, CDK5RAP3, CDK6, CDK7, CDK8, CDK9, CDKAL1, CDKL1, CDKL3, CDKL4, CDKL5, CDKN1A, CDKN1B, CDKN1C, CDKN2AIP,
CDKN2B, CDKN2C, CDKN2D, CDKN3, CDNF, CDO1, CDON, CDPF1, CDR2, CDR2L, CDS1, CDS2, CDT1, CDV3, CDYL, CEACAM1, CEACAM21, CEBPA, CEBPD, CEBPG, CEBPZ, CEBPZOS, CECR2, CELF1, CELF2,
CELF4, CELSR1, CELSR2, CELSR3, CEMIP, CEMIP2, CEMP1, CENATAC, CENPA, CENPB, CENPBD1P, CENPC, CENPE, CENPF, CENPH, CENPI, CENPK, CENPL, CENPM, CENPN, CENPO, CENPP, CENPQ, CENPS, CENPS-CORT,
CENPT, CENPU, CENPV, CENPW, CENPX, CEP104, CEP112, CEP120, CEP126, CEP128, CEP131, CEP135, CEP152, CEP162, CEP164, CEP170, CEP170B, CEP19, CEP192, CEP20, CEP250, CEP290, CEP295, CEP350, CEP41,
CEP43, CEP44, CEP55, CEP57, CEP57L1, CEP63, CEP68, CEP70, CEP72, CEP76, CEP78, CEP83, CEP85, CEP85L, CEP89, CEP95, CEP97, CEPT1, CERCAM, CERK, CERS1, CERS2, CERS4, CERS5, CERS6,
CERT1, CES1, CES2, CES3, CES5A, CETN1, CETN2, CETN3, CFAP119, CFAP126, CFAP161, CFAP184, CFAP20, CFAP206, CFAP20DC, CFAP210, CFAP221, CFAP251, CFAP263, CFAP298, CFAP298-TCP10L, CFAP299, CFAP36, CFAP410, CFAP418,
CFAP43, CFAP44, CFAP45, CFAP52, CFAP53, CFAP54, CFAP57, CFAP58, CFAP61, CFAP68, CFAP69, CFAP70, CFAP73, CFAP74, CFAP96, CFAP97, CFAP99, CFB, CFDP1, CFH, CFI, CFL1, CFL2, CFLAR, CGB7,
CGGBP1, CGN, CGNL1, CGREF1, CGRRF1, CHAC1, CHAC2, CHADL, CHAF1A, CHAF1B, CHAMP1, CHCHD1, CHCHD10, CHCHD2, CHCHD3, CHCHD4, CHCHD5, CHCHD6, CHCHD7, CHCT1, CHD1, CHD1L, CHD2, CHD3, CHD4,
CHD6, CHD7, CHD8, CHD9, CHDH, CHEK1, CHEK2, CHERP, CHFR, CHI3L2, CHIC1, CHIC2, CHID1, CHKA, CHKB, CHKB-CPT1B, CHLSN, CHM, CHML, CHMP1A, CHMP1B, CHMP2A, CHMP2B, CHMP3, CHMP4A,
CHMP4B, CHMP4C, CHMP5, CHMP6, CHMP7, CHN1, CHN2, CHORDC1, CHP1, CHP2, CHPF, CHPF2, CHPT1, CHRAC1, CHRM3, CHRNA1, CHRNA2, CHRNA5, CHRNA7, CHRNB1, CHST10, CHST11, CHST12, CHST13, CHST14,
CHST15, CHST2, CHST3, CHST6, CHST7, CHST8, CHST9, CHSY1, CHTF18, CHTF8, CHTOP, CHUK, CHURC1, CHURC1-FNTB, CIAO1, CIAO2A, CIAO2B, CIAO3, CIAPIN1, CIB1, CIB2, CIBAR1, CIC, CIDEC, CIITA,
CILK1, CILP2, CIMAP1C, CIMAP3, CIMIP2B, CIMIP6, CINP, CIP2A, CIPC, CIRBP, CIRSR, CISD1, CISD2, CISD3, CISH, CIT, CITED2, CITED4, CIZ1, CKAP2, CKAP2L, CKAP4, CKAP5, CKB, CKLF,
CKLF-CMTM1, CKMT2, CKS1B, CKS2, CLASP1, CLASP2, CLASRP, CLBA1, CLCC1, CLCF1, CLCN2, CLCN3, CLCN4, CLCN5, CLCN6, CLCN7, CLCNKB, CLDN1, CLDN11, CLDN12, CLDN14, CLDN15, CLDN16, CLDN19, CLDN23,
CLDN3, CLDN6, CLDN7, CLDND1, CLDND2, CLEC16A, CLEC4C, CLGN, CLHC1, CLIC1, CLIC2, CLIC4, CLINT1, CLIP1, CLIP2, CLK1, CLK2, CLK3, CLK4, CLMN, CLN3, CLN5, CLN6, CLN8, CLNS1A,
CLOCK, CLP1, CLPB, CLPP, CLPTM1, CLPTM1L, CLPX, CLSPN, CLSTN1, CLSTN3, CLTA, CLTB, CLTC, CLTCL1, CLU, CLUH, CLUL1, CLYBL, CMAS, CMBL, CMC1, CMC2, CMC4, CMIP, CMPK1,
CMSS1, CMTM3, CMTM4, CMTM6, CMTM7, CMTM8, CMTR1, CMTR2, CNBD2, CNBP, CNDP2, CNEP1R1, CNGA1, CNGA4, CNIH1, CNIH3, CNIH4, CNKSR1, CNKSR3, CNN1, CNN2, CNN3, CNNM2, CNNM3, CNNM4,
CNOT1, CNOT10, CNOT11, CNOT12, CNOT2, CNOT3, CNOT4, CNOT6, CNOT6L, CNOT7, CNOT8, CNOT9, CNP, CNPPD1, CNPY2, CNPY3, CNPY4, CNRIP1, CNST, CNTD1, CNTLN, CNTN5, CNTNAP1, CNTNAP2, CNTRL,
CNTROB, COA1, COA3, COA4, COA5, COA6, COA7, COA8, COASY, COBL, COBLL1, COCH, COG1, COG2, COG3, COG4, COG5, COG6, COG7, COG8, COIL, COL14A1, COL18A1, COL21A1, COL27A1,
COL2A1, COL4A2, COL4A5, COL4A6, COL6A1, COL6A2, COL7A1, COL9A2, COL9A3, COLEC11, COLGALT1, COLGALT2, COMMD1, COMMD10, COMMD2, COMMD3, COMMD3-BMI1, COMMD4, COMMD5, COMMD6, COMMD7, COMMD8, COMMD9, COMT, COMTD1,
COP1, COPA, COPB1, COPB2, COPE, COPG1, COPG2, COPRS, COPS2, COPS3, COPS4, COPS5, COPS6, COPS7A, COPS7B, COPS8, COPS9, COPZ1, COPZ2, COQ10A, COQ10B, COQ2, COQ3, COQ4, COQ5,
COQ6, COQ7, COQ8A, COQ8B, COQ9, CORO1A, CORO1B, CORO1C, CORO2A, CORO6, CORO7, CORO7-PAM16, COTL1, COX10, COX11, COX14, COX15, COX16, COX17, COX18, COX19, COX20, COX4I1, COX5A, COX5B,
COX6A1, COX6B1, COX6B2, COX6C, COX7A2, COX7A2L, COX7B, COX7C, COX8A, COXFA4, CP, CPA1, CPAMD8, CPAP, CPB2, CPD, CPE, CPEB1, CPEB2, CPEB3, CPEB4, CPED1, CPLANE1, CPLANE2, CPLX2,
CPN1, CPN2, CPNE1, CPNE2, CPNE3, CPNE7, CPNE8, CPOX, CPPED1, CPQ, CPS1, CPSF1, CPSF2, CPSF3, CPSF4, CPSF4L, CPSF6, CPSF7, CPT1C, CPT2, CPTP, CPVL, CPXM1, CR1L, CRACD,
CRACR2A, CRACR2B, CRADD, CRAMP1, CRAT, CRB3, CRBN, CRCP, CREB1, CREB3, CREB3L1, CREB3L2, CREB3L3, CREB3L4, CREB5, CREBBP, CREBL2, CREBRF, CREBZF, CREG1, CRELD1, CRELD2, CREM, CRHR1, CRIM1,
CRIP1, CRIP2, CRIP3, CRIPAK, CRIPT, CRISPLD2, CRK, CRKL, CRLF1, CRLF3, CRLS1, CRNKL1, CROT, CRPPA, CRTAP, CRTC1, CRTC2, CRTC3, CRY1, CRY2, CRYBG1, CRYBG2, CRYBG3, CRYGC, CRYL1,
CRYM, CRYZ, CRYZL1, CS, CSAD, CSAG1, CSDE1, CSE1L, CSF1, CSF3R, CSGALNACT1, CSGALNACT2, CSHL1, CSK, CSKMT, CSMD1, CSNK1A1, CSNK1D, CSNK1E, CSNK1G1, CSNK1G2, CSNK1G3, CSNK2A1, CSNK2A2, CSNK2B,
CSPP1, CSRNP1, CSRNP2, CSRP1, CSRP2, CST3, CSTA, CSTB, CSTF1, CSTF2, CSTF2T, CSTF3, CSTPP1, CTBP1, CTBP2, CTBS, CTC1, CTCF, CTCFL, CTDNEP1, CTDP1, CTDSP1, CTDSP2, CTDSPL, CTDSPL2,
CTF1, CTH, CTHRC1, CTIF, CTNNA1, CTNNAL1, CTNNB1, CTNNBIP1, CTNNBL1, CTNND1, CTNS, CTPS1, CTPS2, CTR9, CTSA, CTSB, CTSC, CTSD, CTSF, CTSH, CTSL, CTSS, CTSV, CTSZ, CTTN,
CTTNBP2NL, CTU1, CTU2, CUEDC1, CUEDC2, CUL1, CUL2, CUL3, CUL4A, CUL4B, CUL5, CUL7, CUL9, CUTA, CUTC, CUX1, CWC15, CWC22, CWC25, CWC27, CWF19L1, CWF19L2, CX3CL1, CXADR, CXCL1,
CXCL16, CXCL17, CXCL2, CXCL3, CXCL8, CXCR4, CXorf38, CXorf58, CXorf65, CXXC1, CXXC4, CXXC5, CYB561, CYB561A3, CYB561D1, CYB561D2, CYB5A, CYB5B, CYB5D1, CYB5D2, CYB5R1, CYB5R2, CYB5R3, CYB5R4, CYB5R5,
CYBA, CYBC1, CYBRD1, CYC1, CYCS, CYFIP1, CYFIP2, CYGB, CYLD, CYP11A1, CYP17A1, CYP19A1, CYP1A1, CYP20A1, CYP24A1, CYP26A1, CYP27A1, CYP2D6, CYP2E1, CYP2J2, CYP2R1, CYP2S1, CYP2U1, CYP2W1, CYP3A43,
CYP3A5, CYP46A1, CYP4F11, CYP4F12, CYP4F2, CYP4F3, CYP4V2, CYP51A1, CYP7A1, CYP8B1, CYREN, CYRIB, CYSRT1, CYSTM1, CYTH1, CYTH2, CYTH3, CZIB, D2HGDH, DAAM1, DAB1, DAB2, DAB2IP, DAD1, DAG1,
DAGLA, DAGLB, DALRD3, DAND5, DAO, DAP, DAP3, DAPK1, DAPK2, DAPK3, DARS1, DARS2, DAXX, DAZAP1, DAZAP2, DBF4, DBF4B, DBI, DBN1, DBNDD1, DBNDD2, DBNL, DBP, DBR1, DBT,
DCAF1, DCAF10, DCAF11, DCAF12, DCAF13, DCAF15, DCAF16, DCAF17, DCAF4, DCAF4L2, DCAF5, DCAF6, DCAF7, DCAF8, DCAKD, DCBLD1, DCBLD2, DCDC2, DCHS2, DCK, DCLRE1A, DCLRE1B, DCLRE1C, DCP1A, DCP1B,
DCP2, DCPH1, DCTD, DCTN1, DCTN2, DCTN3, DCTN4, DCTN5, DCTN6, DCTPP1, DCUN1D1, DCUN1D2, DCUN1D3, DCUN1D4, DCUN1D5, DCXR, DDA1, DDAH1, DDAH2, DDB1, DDB2, DDC, DDHD1, DDHD2, DDI2,
DDIAS, DDIT3, DDIT4, DDO, DDOST, DDR1, DDRGK1, DDX1, DDX10, DDX11, DDX17, DDX18, DDX19A, DDX19B, DDX21, DDX23, DDX24, DDX25, DDX27, DDX28, DDX31, DDX39A, DDX39B, DDX3X, DDX3Y,
DDX41, DDX42, DDX46, DDX47, DDX49, DDX5, DDX50, DDX51, DDX52, DDX53, DDX54, DDX55, DDX56, DDX59, DDX6, DDX60L, DEAF1, DECR1, DECR2, DEDD, DEDD2, DEF6, DEF8, DEFB133, DEGS1,
DEK, DELE1, DEMA1, DENND10, DENND11, DENND1A, DENND1B, DENND1C, DENND2B, DENND2C, DENND3, DENND4A, DENND4B, DENND4C, DENND5A, DENND5B, DENND6A, DENND6B, DENR, DEPDC1, DEPDC1B, DEPDC4, DEPDC5, DEPDC7, DEPP1,
DEPTOR, DERA, DERL1, DERL2, DERL3, DERPC, DES, DESI1, DESI2, DET1, DEUP1, DEXI, DFFA, DFFB, DGAT1, DGAT2, DGCR2, DGCR6L, DGCR8, DGKA, DGKD, DGKE, DGKG, DGKK, DGKQ,
DGKZ, DGLUCY, DGUOK, DHCR24, DHCR7, DHDDS, DHDH, DHFR, DHFR2, DHODH, DHPS, DHRS1, DHRS11, DHRS12, DHRS13, DHRS2, DHRS3, DHRS4, DHRS4L2, DHRS7, DHRS7B, DHRSX, DHTKD1, DHX15, DHX16,
DHX29, DHX30, DHX32, DHX33, DHX34, DHX35, DHX36, DHX37, DHX38, DHX40, DHX57, DHX58, DHX8, DHX9, DIABLO, DIAPH1, DIAPH2, DIAPH3, DICER1, DIDO1, DIMT1, DIO1, DIP2A, DIP2B, DIP2C,
DIP2C-AS1, DIPK1A, DIPK1B, DIPK2A, DIS3, DIS3L, DIS3L2, DISC1, DISP1, DISP2, DISP3, DIXDC1, DKC1, DKK1, DKK3, DKKL1, DLAT, DLC1, DLD, DLEU1, DLG1, DLG2, DLG3, DLG4, DLG5,
DLGAP4, DLGAP5, DLK1, DLK2, DLL1, DLL3, DLL4, DLST, DLX1, DLX2, DLX4, DLX6, DMAC2, DMAC2L, DMAP1, DMC1, DMD, DMGDH, DMKN, DMPK, DMTF1, DMTN, DMWD, DMXL1, DMXL2,
DNA2, DNAAF1, DNAAF10, DNAAF11, DNAAF19, DNAAF2, DNAAF3, DNAAF4, DNAAF5, DNAAF6, DNAAF8, DNAAF9, DNAH10, DNAH14, DNAH7, DNAH8, DNAI1, DNAI4, DNAI7, DNAJA1, DNAJA2, DNAJA3, DNAJB1, DNAJB11, DNAJB12,
DNAJB13, DNAJB14, DNAJB2, DNAJB4, DNAJB5, DNAJB6, DNAJB9, DNAJC1, DNAJC10, DNAJC11, DNAJC12, DNAJC13, DNAJC14, DNAJC16, DNAJC17, DNAJC18, DNAJC19, DNAJC2, DNAJC21, DNAJC24, DNAJC25, DNAJC25-GNG10, DNAJC27, DNAJC28, DNAJC3,
DNAJC30, DNAJC4, DNAJC5, DNAJC6, DNAJC7, DNAJC8, DNAJC9, DNAL1, DNAL4, DNALI1, DNASE1, DNASE1L1, DNASE2, DNLZ, DNM1, DNM1L, DNM2, DNM3, DNMBP, DNMT1, DNMT3A, DNMT3B, DNPEP, DNPH1, DNTTIP1,
DNTTIP2, DOC2A, DOCK1, DOCK11, DOCK2, DOCK4, DOCK5, DOCK6, DOCK7, DOCK8, DOCK9, DOHH, DOK1, DOK2, DOK3, DOK4, DOK6, DOLK, DOLPP1, DONSON, DOP1A, DOP1B, DORIP1, DOT1L, DPAGT1,
DPCD, DPEP1, DPEP2, DPF1, DPF2, DPF3, DPH1, DPH2, DPH3, DPH5, DPH6, DPH7, DPM1, DPM2, DPM3, DPP3, DPP4, DPP7, DPP8, DPP9, DPY19L1, DPY19L3, DPY19L4, DPY30, DPYD,
DPYSL2, DQX1, DR1, DRAM1, DRAM2, DRAP1, DRC10, DRC3, DRC4, DRC7, DRC8, DRC9, DRG1, DRG2, DRICH1, DROSHA, DSC2, DSCC1, DSCR4, DSCR8, DSE, DSG2, DSN1, DSP, DST,
DSTN, DSTYK, DTD1, DTD2, DTL, DTNA, DTNB, DTNBP1, DTWD1, DTWD2, DTX3, DTX3L, DTX4, DTYMK, DUS1L, DUS2, DUS3L, DUS4L, DUSP1, DUSP10, DUSP11, DUSP12, DUSP13B, DUSP14, DUSP15,
DUSP16, DUSP18, DUSP19, DUSP2, DUSP22, DUSP23, DUSP28, DUSP3, DUSP4, DUSP5, DUSP6, DUSP7, DUSP8, DUSP9, DUT, DVL1, DVL2, DVL3, DXO, DYDC1, DYDC2, DYM, DYNC1H1, DYNC1I1, DYNC1I2,
DYNC1LI1, DYNC1LI2, DYNC2H1, DYNC2I1, DYNC2I2, DYNC2LI1, DYNLL1, DYNLL2, DYNLRB1, DYNLRB2, DYNLT1, DYNLT2, DYNLT2B, DYNLT3, DYNLT4, DYRK1A, DYRK1B, DYRK2, DYRK3, DYRK4, DYSF, DZANK1, DZIP1, DZIP1L, DZIP3,
E2F1, E2F2, E2F3, E2F4, E2F5, E2F6, E2F7, E2F8, E4F1, EAF1, EAF2, EAPP, EARS2, EBAG9, EBF4, EBI3, EBNA1BP2, EBP, EBPL, ECD, ECE1, ECE2, ECH1, ECHDC1, ECHDC2,
ECHDC3, ECI1, ECI2, ECM1, ECPAS, ECSIT, ECT2, EDA, EDA2R, EDARADD, EDC3, EDC4, EDDM13, EDEM1, EDEM2, EDEM3, EDF1, EDN1, EDRF1, EEA1, EED, EEF1A1, EEF1AKMT1, EEF1AKMT2, EEF1AKMT3,
EEF1AKMT4, EEF1AKMT4-ECE2, EEF1B2, EEF1D, EEF1E1, EEF1E1-BLOC1S5, EEF1G, EEF2, EEF2K, EEF2KMT, EEFSEC, EEIG1, EEIG2, EEPD1, EFCAB10, EFCAB11, EFCAB12, EFCAB13, EFCAB14, EFCAB5, EFCAB7, EFCAB9, EFEMP2, EFHB, EFHC1
